Transcription factor: MBNL2 (muscleblind like splicing regulator 2)
Species: Homo sapiens
Database: ChEA3, ARCHS4 co-expression library
Content: the 300 genes whose expression follows the factor's most closely across public RNA-seq samples

Co-expressed genes (300):
RAPGEF5, VSNL1, PSD3, MTURN, IDS, SPTBN1, PREPL, DNAJC6, NPTN, KLF9, IL6ST, SV2B, SNAP25, ARHGEF12, SYN2, AK5, UBR3, KCNA2, SH3GL2, DIRAS2, KCNK1, DOCK9, CALM1, KCNJ9, RAPGEF4,
AKAP11, BCL2L2, ST8SIA3, NAPB, MAP1A, ZNF365, KCNMA1, BMPR2, TMOD2, ATP1B1, CHN1, GABARAPL1, ATP9A, DST, TPPP, RBFOX1, ARHGAP5, SLC12A5, GPR158, NCKAP1, PEX5L, SECISBP2L, ITGAV, CADM2, PPP2R2C,
SCN1A, FAIM2, LGI3, KCNA1, CPEB4, KCNAB1, CAMK2A, SNAP91, LONRF2, PRNP, ARHGAP21, SORBS1, SEPTIN4, SORT1, UBL3, SLC2A13, SLC17A7, PJA2, GNG12, ABLIM1, SLC6A17, MTUS1, ATP2B2, NR1D2, SASH1,
KIF5A, STXBP1, MBP, CLIP4, GABRA1, MYO5A, GAS7, CPE, SYT7, CSRP1, FRMPD4, KIAA1549L, HPCAL4, NDRG2, EFR3A, RTN4, MOBP, PHYHIP, ATP8A1, PTPRM, TJP1, SEPTIN8, GRIN2A, KIF13A, SLK,
GNAO1, CLCN4, RASGRF1, SYNPO, NDFIP2, CPLX2, RCAN2, TOM1L2, NDRG4, ADAM22, PER3, ROCK2, ARHGAP32, NAP1L2, CREG2, SLC4A10, OLFM1, SH3D19, GABRA4, ELL2, CCDC85A, PLCB1, DNM3, DNM1, CNTN1,
FGF1, HLF, CAMK2N1, ENPP2, CAMK2B, PPP3R1, CNTNAP1, ABCA5, SERINC1, PLP1, WDFY3, WASL, MAPRE3, RGS4, COBL, TTLL7, SNCB, MRTFB, CDC50A, SYN1, DLG2, RGS7BP, PRKAR1A, ZBTB4, ATP2B4,
NGEF, TMOD1, ATP2B3, DSTN, GABRG2, ITPRID2, ARFGEF3, LYNX1, MICU3, CLCN3, TEF, SCG5, RAB6B, DOCK3, SYNE1, EPAS1, SPTAN1, RAP1GAP, RGPD6, SETD7, HIPK2, IGIP, BSN, RETREG1, PLSCR4,
BPNT2, H3-3A, GDA, PAM, LMBRD2, NSF, TRIM2, SPARCL1, PKP4, ABCA8, PACSIN1, ZMYND11, CAMSAP2, FMNL2, SLC24A2, SYT1, DLG1, NEK7, LANCL1, MAP7, CAST, CADPS2, YWHAG, SULT4A1, PPP3CB,
HSPA12A, BTBD3, KCNQ5, ERMN, PRUNE2, DKK3, NDFIP1, SNRPB, BLTP1, CRIM1, NR1D1, CLSTN1, STX1A, SCN2A, SGMS2, DAAM2, GLS, GABRD, GRM5, ATP2B1, ANO3, MAP4, EPB41L1, ITPR1, SCN4B,
DYNLT3, SHTN1, JCAD, NF1, LMTK2, PHF24, EXOC6B, IQSEC3, KIAA0513, HCN1, NFAT5, CPEB3, NAP1L5, ANK2, GABBR1, YWHAH, KCNT1, LAMP2, SERINC3, AFF4, PCMTD1, COBLL1, MFSD6, EPS15, GUCY1A2,
PLEKHB1, PTPRK, ATRNL1, SCARB2, PDE4DIP, TMEM151A, SEL1L, RASGRF2, EPB41L4B, DLGAP1, PRMT1, NCDN, FNDC3B, FRRS1L, TNS1, AKAP6, STX1B, PHLDB2, RPS15, PEG3, CDC42BPA, GRIN1, PPFIA4, SCN2B, SYP,
NFASC, KIAA1217, CPLX1, ASPH, RAB6A, GC, STXBP5L, PDK4, THRA, VPS13D, MCM5, RPL18, SAMD4A, CPEB2, BACE1, PNMA8B, OPTN, ATP1A2, DYNC1I1, TEAD1, MXRA7, SCAMP5, CTIF, RPL29, SLC8A2
